# maternal determination of anterior/posterior axis, embryo (GO:0008358)

Organism: Drosophila melanogaster
Source: FlyEnrichr library GO Biological Process 2018
Set type: genes annotated to a Gene Ontology biological process

Genes (29):
tsl, nanos, aPKC, Egfr, Dg, Moe, spn-F, cni, shg, IKKepsilon, sax, orb, Pka-C1, N, trk, l(2)gl, osk, par-1, tsu, grk, gus, sqd, bcd, vas, mael,
Delta, baz, lic, CSN5
